Organism: Homo sapiens
Source: miEAA, miRTarBase mature

microRNAs (7):
- hsa-miR-4650-3p
- hsa-miR-4451
- hsa-miR-3614-5p
- hsa-miR-1255b-2-3p
- hsa-miR-379-5p
- hsa-miR-3529-5p
- hsa-miR-28-3p

microRNA set: NEPRO
